Organism: Caenorhabditis elegans
Source: Alliance of Genome Resources disease annotations
Evidence codes: IEA electronic annotation

Associated genes (1):
- sdhd-1 (Putative succinate dehydrogenase): implicated via orthology, IEA based on SDHD (Hsa)

Disease: pheochromocytoma/paraganglioma syndrome 1
A paraganglioma characterized by the development of neuroendocrine tumors, usually in adulthood that has material_basis_in heterozygous mutation in the SDHD gene.
Identifier: DOID:0061216
Synonyms: familial paragangliomas, 1; Paragangliomas 1; Paragangliomas, Familial Nonchromaffin, 1; PGL1; PPGL1
Parent terms: is a Hereditary Paraganglioma-Pheochromocytoma Syndromes
